# dethiobiotin synthase activity

Organism: Escherichia coli K-12
Source: Gene Ontology annotations
Aspect: molecular function
Evidence codes: IBA biological aspect of ancestor; IDA direct assay; IEA electronic annotation

Catalysis of the reaction: 7,8-diaminononanoate + ATP + CO2 = ADP + dethiobiotin + 4 H+ + phosphate.

Genes annotated directly (2):
- bidA (dethiobiotin synthetase BidA): enables, IDA PMID:34597430; IEA; IBA
- bioD (dethiobiotin synthetase): enables, IDA PMID:4921568; IDA PMID:7669755; IEA; IBA

Identifier: GO:0004141
Parent terms: is a cyclo-ligase activity
